Organism: Caenorhabditis elegans
Source: Gene Ontology annotations
Aspect: biological process
Evidence codes: IEA electronic annotation

Genes annotated directly (1):
- gars-1 (Glycine--tRNA ligase): involved in, IEA

GO term: glycyl-tRNA aminoacylation
The process of coupling glycine to glycyl-tRNA, catalyzed by glycyl-tRNA synthetase. The glycyll-tRNA synthetase is a class-II synthetase. The activated amino acid is transferred to the 3'-OH group of a glycine-accepting tRNA.
Identifier: GO:0006426
Parent terms: is a tRNA aminoacylation for protein translation
Child terms with annotated genes: mitochondrial glycyl-tRNA aminoacylation (1)
